Organism: Mus musculus
Source: UniBind robust binding sites (part 1 of 4)
Method: ChIP-seq peaks with a well-placed motif match, within 1000 bases of a transcription start site; from most of the collection's experiments

Genes with a site, most supported first (10477):
Atp6v1h, Lactb2, Tmem131, Gm16894, Ccnyl1, 2810408I11Rik, Atic, Cnppd1, Retreg2, Cul3, Mff, ENSMUSG00000097564, Armc9, Gigyf2, Hdac4, Ubxn4, Pfkfb2, Gm29427, Zbed6, Zc3h11a, Gm8618, Glrx2, Pla2g4a, Rgl1, Arpc5,
Gm46246, Stx6, Sde2, Aida, Brox, Rab3gap2, Akap12, Rmnd1, Dcph1, Tnfaip3, Mfsd4b3-ps, Zbtb24, Cd164, Ranbp2, Micu1, Supv3l1, 4930507D05Rik, Vps26a, Ccar1, Sirt1, Ctnna3, Nrbf2, Gm49454, Ddt, Sumo3,
Gm49325, Pdxk, Hacl2, Bsg, Gm25794, Ptbp1, E130317F20Rik, Arhgap45, Sgta, Pias4, Eef2, Hcfc2, Washc4, Mir7688, Socs2, 5730420D15Rik, Rab21, ENSMUSG00000112301, Tmem19, Gns, Tbk1, Cdk4, Pip4k2c, Cs, Bloc1s1,
Morc2a, Tug1, Tcn2, Nudcd3, A730071L15Rik, Ppp3r1, Hbq1a, Pank3, Zfp62, Rufy1, Xtbd1, Ube2b, Gm12204, Aff4, Rad50, Slc36a1, Flcn, ENSMUSG00000087249, Tom1l2, Drc3, Shmt1, Natd1, Aldh3a2, Sack1g, Akap10,
Wdr81, Zfp207, AA465934, Synrg, Aatf, Med13, Utp18, Mbtd1, B230206L02Rik, Acsf2, Mrpl27, Eme1, Rpl19, Mien1, Gm12352, Naglu, Mlx, Hdac5, Mir8101, Grn, Eftud2, Dnaaf19, Snord104, Gm22711, ENSMUSG00000105884,
Cep95, Ddx5, Bptf, Gna13, Gm11696, Wbp2, Tnrc6c, Tmc6, Gaa, Rnf213, Mafg, Asxl2, 1110002L01Rik, Kidins220, ENSMUSG00000113774, Fbxo33, Klhl28, Togaram1, Prpf39, Max, Rad51b, Zfyve26, Aldh6a1, Lin52, Tmed10,
Gm47819, Cipc, Gtf2a1, 4930474N09Rik, Atxn3, Btbd7, Net1, Vps41, Pak1ip1, A730081D07Rik, ENSMUSG00000097375, Rnf44, Rab24, ENSMUSG00000102282, Zfp367, Gm47513, Mrpl36, Slc12a7, Cetn3, ENSMUSG00000097793, Atg10, Tnpo1, Srek1, Depdc1b, ENSMUSG00000090358,
Il3ra, Vdac2, Comtd1, A430057M04Rik, Dennd6a, Ogdhl, Atg14, Osgep, Apex1, Supt16, ENSMUSG00000097533, Lats2, Gm49361, Rcbtb1, Dleu2, Ints6, Akap11, ENSMUSG00000088971, Rimoc1, Gm2093, Mtdh, ENSMUSG00000115127, Atp6v1c1, Slc25a32, Dcaf13,
Derl1, Washc5, Nsmce2, Phf20l1, Ptp4a3, Top1mt, Gpt, Foxred2, Gcat, Atf4, Tef, Nup50, C230037L18Rik, Yaf2, Dip2b, Dazap2, ENSMUSG00000097093, Eif4b, Slc61a1, Espl1, Gm49479, Map3k12, Copz1, Glyr1, Ubn1,
Nagpa, Alg1, Pmm2, Tmem186, Hapstr1, Snn, Marf1, Mir484, Eif4g1, Vps8, Dnajb11, Tbccd1, Dlg1, Naa50, Atp6v1a, Atg3, Slc35a5, Rcan1, Runx1, Gm49797, Serac1, Gtf2h5, Igf2r, ENSMUSG00000089525, Amdhd2,
Tbc1d24, Hagh, Fahd1, Clcn7, Tsr3, Gnptg, Dusp1, Crebrf, Cuta, Mtch1, Zfp318, Dnph1, Mrpl2, Klc4, Rab5a, Sgo1, Chaf1a, Mydgf, Ptprs, Lonp1, Alkbh7, Khsrp, Vapa, Ankrd12, Myl12a,
Gm49909, Ypel5, Thumpd2, Eml4, Ttc7, 4833418N02Rik, Arhgap12, Epc1, Mir1893, Gm28529, Rmc1, Osbpl1a, Trappc8, Mapre2, Slc25a46, ENSMUSG00000092124, Ammecr1l, Lmnb1, Dctn4, Slc26a2, Sec11c, Smad7, Gm20544, ENSMUSG00000087838, Epg5,
Gm50209, Snx32, Kat5, Arl2, Naa40, Taf6l, Ubxn1, B3gat3, Fth1, Rab3il1, Fen1, Tmem258, 1110059E24Rik, Abhd17b, Ric1, A930007I19Rik, Mms19, Ubtd1, Hoga1, Hps1, Gm16244, Smndc1, ENSMUSG00000117768, Smc3, Gm50402,
Cacul1, ENSMUSG00000092655, Rpp38, Ankrd16, Fbh1, Commd3, Otud1, Dpp7, Qsox2, Coq4, Trub2, Tbc1d13, Nup188, Dolk, Fubp3, Dpm2, Ttll11, Strbp, Arhgap15, Orc4, Mbd5, Wdsub1, Metap1d, Lnpk, ENSMUSG00000087205,
Selenoh, Commd9, Slc12a6, Serf2, Sord, Trpm7, Slc20a1, Gm56350, Vps16, Pced1a, Phf20, Dhx35, Oser1, ENSMUSG00000099632, Stk4, Ctsa, Neurl2, Arfgef2, Rtf2, LOC118568483, Hps3, Phc3, Mccc1, Mccc1os, 1700113A16Rik,
Glmp, Pmf1, Slc25a44, Scamp3, Gba1, Pbxip1, Ube2q1, 4632404H12Rik, Ltap1, Ubap2l, Gm53012, Pip5k1a, Prpf3, Gm26594, Bcas2, Lamtor5, Gpsm2, Lrrc39, H2az1, ENSMUSG00000105676, Eif4e, Mir1956, Zzz3, ENSMUSG00000106024, St6galnac3,
Depdc1a, Trp53inp1, Zfp292, Tzmp1, Topors, Nfx1, Ubap2, Galt, Fbxo10, Trmo, Tex10, Kdm4c, ENSMUSG00000085482, Coa7, Cc2d1b, Gm12743, Faf1, Urod, Hectd3, Atp6v0b, Rlf, Ppt1, Rragc, Gm12905, Thrap3,
Dnajc8, Gpatch3, Hmgn2, Stmn1, ENSMUSG00000092812, Hmgcl, Mul1, Otud3, A430005L14Rik, Sdf4, B3galt6, Insig1, Gm26608, Slc35f6, Mir5625, Khk, Mpv17, ENSMUSG00000106950, Zfp512, Cpeb2, Med28, Wdr19, Commd8, Exoc1, Rchy1,
Thap6, Bmp2k, Gm9484, Mrps18c, Helq, Gm43511, Nudt9, Gm43545, Idua, Chek2, Hscb, Selplg, Git2, Sppl3, Spring1, Rnft2, Rbm19, Aldh2, Gm42879, Vps33a, Ogfod2, ENSMUSG00000085433, Tmed2, Ran, Orai2,
Pop7, 9130604C24Rik, ENSMUSG00000106237, Epo, Gnb2, Snx8, Brat1, Ap5z1, Cyth3, Vps50, Atp6v1f, Ahcyl2, Lncpint, Chchd3, Slc37a3, Immt, Gm44771, St3gal5, Mcm2, Sumf1, Washc2, 9530062K07Rik, Marchf8, Gm44957, Rhno1,
Foxm1, Napa, Sae1, Trappc6a, Bloc1s3, Relb, Snrpa, Actmap, 1700020L13Rik, Wdr62, Tmem147, Tmem147os, Pdcd2l, Pepd, Zfp507, E130304I02Rik, Bax, Gtf2h1, Hps5, Prmt3, Sema4b, Picalm, 2310010J17Rik, Tmem126b, Clns1a,
Rsf1os2, Lamtor1, Tomt, Tpp1, ENSMUSG00000053081, Usp31, Gga2, Spns1, Cln3, Zfp747, Zfp747l1, Stx4a, Sec23ip, Gm44672, Tacc2, Uros, Bccip, Mrpl23, Fadd, Mcoln1, Irs2, Rab20, ENSMUSG00000096957, Lamp1, Fbxo25,
Nsd3, Rab11fip1, Tmem192, Gm45242, Hmox1, Ddx39a, Calr, ENSMUSG00000087685, ENSMUSG00000003812, Hook2, Tnpo2, Adcy7, Mt2, Psme3ip1, Rspry1, Slc38a7, Pdp2, B3gnt9, Atp6v0d1, ENSMUSG00000104168, Pard6a, Acd, Nfatc3, Wwp2, Vac14,
Aars1, 6430548M08Rik, Agt, Msantd4, Ilf3, Qtrt1, Gm16853, Prkcsh, Odad3, Anln, Rpusd4, Sir2l1, Stt3a, Gm26787, Sc5d, Tbcel, Vps11, Sik3, Usp28, Cul5, Gm16124, Commd4, Nptn, Hexa, ENSMUSG00000094201,
Hacd3, Adam10, Atosa, Cep162, Slc25a36, Nmnat3, Cep63, Anapc13, Rbm15b, Ip6k1, 4930535L15Rik, Gpx1, Gm37401, Pdcd6ip, Fbxl2, Glb1, Tmppe, Gorasp1, Ttc21a, Lztfl1, Ccdc22, Gm36995, Kdm6a, Steep1, Fmr1,
ENSMUSG00000098736, Vma21, Gk, Magt1, Gla, Hnrnph2, Tceal8, Txlng, Ap1s2, Ly96, Lmbrd1, Phf3, Fam168b, Inpp4a, Mgat4a, Txndc9, Eif5b, Rev1, Tpp2, Nabp1, Myo1b, Gm31812, Gm37863, Cyp20a1, Tmem169,
Pecr, Abcb6, Mir8096, Gpr55, Scly, Capn10, Septin2, Hdlbp, Sept2, Dtymk, Ralb, Gm27184, Tmem185b, Steap3, Plekha6, Ppfia4, Ptprv, Gm4258, Gm38238, Dhx9, Rnasel, C230024C17Rik, Tor1aip2, ENSMUSG00000089353, Prrc2c,
Creg1, Tada1, Pogk, Hsd17b7, 3110045C21Rik, Gm37502, Pfdn2, Nit1, Coq8a, Parp1, Pycr2, Ephx1, ENSMUSG00000102234, D730003I15Rik, Nek2, Gm38037, Fbxo5, Fuca2, Txlnb, Abracl, Tbpl1, LOC139637970, Rnf146, Gm30698, Ostm1,
ENSMUSG00000111377, 4933404K13Rik, Atg5, Lin28b, Hsf2, 4930467K11Rik, Gcc2, Lims1, Ppa1, Hnrnph3, Pbld2, Reep3, Egr2, Gstt2, Derl3, Cstb, Cbarp, Fam174c, Dazap1, Mex3d, Klf16, Mknk2, Tmprss9, Map2k2, Dohh,
Sirt6, Zfp938, Uqcc6, Tdg, Aldh1l2, Cry1, Fbxo7, ENSMUSG00000097692, Utp20, ENSMUSG00000112082, Osbpl8, Tbc1d15, Slc35e3, Irak3, Rxylt1, Mirlet7i, ENSMUSG00000112237, Usp15, ENSMUSG00000099088, Gm4129, Dtx3, F420014N23Rik, Spryd4, Cnpy2, Rnf185,
8430429K09Rik, Urgcp, Ube2d-ps, Ogdh, ENSMUSG00000084280, Snhg15, Snora9, Ccm2, Gm24000, Zpbp, ENSMUSG00000086439, ENSMUSG00000085772, Hbq1b, Stk10, Npm1, Rnf145, Canx, Sec24a, Fnip1, Anxa6, Gid4, Atpaf2, Top3a, Smcr8, B9d1,
ENSMUSG00000060808, Trpv2, Ndel1, Per1, Rnf227, Eif4a1, Cluh, Rpa1, Smyd4, Mir22hg, Rpl23a, ENSMUSG00000065676, Poldip2, Vma12, Wsb1, Suz12, Usp32, Dhx40, Trim25, Nme1, Nme1-nme2, Kat7, Gm11520, Fam117a, Gm11521,
Atp5mc1, Hoxb6, Hoxb4, Hoxb3, Hoxb3os, Kpnb1, Snora21, Rpl23, Rara, Eif1, Psme3, Dusp3, Cfap97d1, G6pc3, Ccdc43, Plekhm1, Tanc2, Dcaf7, Abca8b, Slc39a11, Dnai2, Galk1, Acox1, Ten1, Mfsd11,
Srsf2, ENSMUSG00000054418, Lgals3bp, Card14, Sgsh, Slc26a11, Slc25a10, ENSMUSG00000086929, Mcrip1, ENSMUSG00000102881, Aspscr1, Narf, Qtgal, Laptm4a, Adi1, Hbp1, Prkar2b, Ahr, Gm48236, Etv1, Ifrd1, Gm7008, Mir1938, Dnajb9, Mir5627,
Cfl2, ENSMUSG00000113209, Timm9, 2700049A03Rik, Ppm1a, Hif1a, Esr2, Zbtb25, Atp6v1d, Eif2s1, Rdh11, Batf, Adck1, Gm5655, Foxn3, Gm10432, Gskip, Ppp2r5c, ENSMUSG00000103898, Gdi2, Klf6, Pitrm1, H2bc12, H2ac12, ENSMUSG00000104608,
Ripor2, Psmg4, Rreb1, Ssr1, Gm33195, Dtnbp1, Ptpdc1, Gadd45g, Hnrnpk, Rmi1, Cdk20, ENSMUSG00000113696, Zfp459, Zfp729b, Zfp729a, ENSMUSG00000114923, Tppp, Erap1, Rfesd, Gm31219, Ccnh, ENSMUSG00000089940, Zbed3, Gm807, Slc30a5,
Gm37830, Adamts6, Ankrd55, Slc38a9, Snx18, Nnt, ENSMUSG00000116207, Nr1d2, Adk, Slmap, Prkcd, Mapk8, Gmfb, Ktn1, Parp2, Rpph1, Pip4p1, Irf9, Sdr39u1, Gm37820, Rnaseh2b, Ctsb, Neil2, Bnip3l, ENSMUSG00000098365,
Kctd9, Cdca2, ENSMUSG00000114446, Polr3d, Mir320, Dgkh, Sugt1, Olfm4, Klf12, Cln5, Fbxl3, Dzip1, Sub1, Laptm4b, Gm15940, Gm8705, Utp23, Zhx2, Gm36617, St3gal1, Gm37042, Zc3h3, Zftraf1, C1qtnf6, Pla2g6,
Maff, Cbx6, Npcd, Gm23220, Xpnpep3, St13, Ep300, ENSMUSG00000103520, Smdt1, Gm20324, Pus7l, Irak4, Slc38a1, Slc38a2, Rapgef3, Ccnt1, ENSMUSG00000091050, Fkbp11, Rhebl1, Atf1, Rarg, Hoxc10, Gm10830, ENSMUSG00000101356, Hnrnpa1,
Coro7, Cdip1, Ubald1, Rrn3, Mpv17l, Pdxdc1, Snap29, Pi4ka, Klhl24, Ap2m1, Bcl6, Gm37419, 9030404E10Rik, Atp13a3, Acap2, Nrros, Tnk2, Rubcn, Lmln, Hspbap1, Parp9, Dtx3l, Eaf2, Golgb1, Gm49599,
Abhd10, Usp16, Synj1, Cryzl1, ENSMUSG00000097768, Chaf1b, Tulp4, Qki, ENSMUSG00000085705, Pdcd2, Zfp677, Zfp947, Zfp994, Gm7072, Zfp946, Hcfc1r1, Thoc6, Atp6v0c, Telo2, Stub1, Atp6v0e, Bnip1, Gm17382, Pim1, Wdr4,
Gm50103, Ndufv3, Pknox1, ENSMUSG00000093323, Gm50455, ENSMUSG00000088406, Rasal3, Zfp871, ENSMUSG00000091968, Cyp4f41-ps, Zfp472, Supt3, Slc35b2, Taf8, Gm37173, Tbc1d5, Ubxn6, Sema6b, Ticam1, Kdm4b, Clpp, Gtf2f1, ENSMUSG00000109739, Rab31, Ddx11,
Tgif1, Lpin2, Wdr43, ENSMUSG00000117637, Gm50020, Map4k3, ENSMUSG00000054957, Lrpprc, Socs5, Gm7400, Kif5b, ENSMUSG00000117519, Hrh4, ENSMUSG00000086287, Fam13b, Matr3, Ankhd1, ENSMUSG00000103081, Gnpda1, Tcerg1, Srfbp1, Snx2, Cep120, Prelid3a, Seh1l,
Gm26910, Lipg, Dym, Smad2, Ier3ip1, ENSMUSG00000117732, Atp5f1a, Haus1, Adnp2, Cndp2, Pcx, Scyl1, Vps37c, Ms4a10, Prune2, ENSMUSG00000118047, Rnls, Lipo3, ENSMUSG00000118513, Acta2, Blnk, ENSMUSG00000118236, Slf2, Mrpl43, Twnk,
Fbxw4, Hps6, Pitx3, Slc68a1, Arl3, Sfxn2, Neurl1a, 4930449E18Rik, Fhip2a, B230217O12Rik, Eif3a, Gm23691, Sec61a2, ENSMUSG00000085818, Gm37520, Gm37851, Arl5b, Nsun6, Mllt10, Pnpla7, Mrpl41, Uap1l1, Egfl7, Gm20532, Snora17,
Surf2, Surf1, Pierce1, Ralgds, Tsc1, Ak8, Spaca9, Odf2, Set, Ptges2, Rc3h2, Rabgap1, Cytip, Gm13572, Cobll1, Wipf1, Atf2, Hnrnpa3, Gm24574, Fam171b, Slc43a1, Mtch2, Arhgap1, Zfp408, Depdc7,
Prrg4, Mapda, Ciao1, Tmem127, Gm25703, Adissp, ENSMUSG00000087405, Cds2, Tasp1, Kat14, Pet117, Nanp, Tbc1d20, Mapre1, E2f1, Cnbd2, Scand1, Top1, Gm11454, Zmynd8, Snai1, Ripor3, Gm14236, Adnp, Rab22a,
Ppp4r1l-ps, Gnas, Osbpl2, Ythdf1, Gyg1, Eif5a2, 1700112D23Rik, Bbs7, Intu, ENSMUSG00000104166, Gm37170, Spart, Slc33a1, Mfsd1, Tmem144, Gatb, ENSMUSG00000085527, Fcrl1, Lrrc71, Hdgf, Adar, Gm8969, Atp8b2, Jtb, Dennd4b,
Ciart, Ca14, Bola1, Rnf115, Polr3c, Pde4dip, Wars2, Nras, Rbm15, Ampd2, Sars1, Extl2, Slc30a7, Camk2d, Pla2g12a, Tet2, Gm42567, Manba, Slc39a8, Trmt10a, Mttp, Metap1, Pkn2, 9530052C20Rik, Gm43646,
Gm10287, Gm26436, Gem, Nbn, Pnisr, 4930509K18Rik, Vcp, ENSMUSG00000085351, Clta, Slc25a51, Snx30, Slc31a2, Megf9, ENSMUSG00000087540, Plin2, Pgm1, 0610043K17Rik, Dynlt5, Txndc12, Btf3l4, Mknk1, Ipp, Tesk2, Rnf220, Ybx1,
Gm37817, Ppcs, Zmynd12, Exo5, Zmym6, Rbbp4, Zbtb8os, Epb41, ENSMUSG00000070717, Rcan3, Cnr2, Zbtb40, Tmco4, Fblim1, Dnajc16, Zfp933, Mthfr, Clcn6, Ube4b, Camta1, Prxl2b, Pex10, Cfap74, Nadk, Mrpl20,
Napepld, 5031425E22Rik, Chpf2, Rheb, Prkag2, 2900005J15Rik, Tyms, Fam53a, ENSMUSG00000097271, Acox3, Fbxl5, Gm43182, Lcorl, ENSMUSG00000105459, C030018K13Rik, 1700126H18Rik, C78283, Cenpc1, ENSMUSG00000106282, Uba6, Mob1b, Uso1, Nup54, Scarb2, Ccng2,
Cfap299, Hnrnpd, Enoph1, Hnrnpdl, Lin54, ENSMUSG00000088742, Klhl8, Zfp644, Gm28039, Btbd8, Golga3, ENSMUSG00000086247, Tpst2, ENSMUSG00000104576, Lhfpl7, Ung, 2210016L21Rik, Med13l, Plbd2, Rasal1, Gm15749, ENSMUSG00000105795, Anapc7, Psmd9, Vps37b,
ENSMUSG00000106261, Sbno1, ENSMUSG00000099144, Ddx55, Gtf2ird2, Wbscr25, Tbl2, Fis1, Vgf, Gm43012, Spacdr, Ap4m1, Mcm7, Lamtor4, Get4, Eif3b, Lmtk2, Bri3, Gm42791, 5930430L01Rik, Stard13, Smim30, 1110019D14Rik, Gm22267, Zfp800,
Gm26021, Ccdc136, ENSMUSG00000092956, 2210408F21Rik, Cnot4, 8030453O22Rik, Repin1, Gm44965, Skap2, Gm44077, Hoxa1, Hotairm1, ENSMUSG00000098537, Znrf2, Avl9, Kbtbd2, ENSMUSG00000108080, Rnf181, Kcmf1, Gm44202, Nagk, Pcbp1, 1600020E01Rik, Arhgap25, Gm44198,
Rab7, Tpra1, Bhlhe40, 0610040F04Rik, Arl8b, Thumpd3, Gm43868, Tatdn2, Gm26982, Hnrnpf, ENSMUSG00000042087, Gm43863, Ninj2, Tpi1, Cops7a, ENSMUSG00000065765, Nop2, ENSMUSG00000107728, Apold1, Atf7ip, Gm44140, Ccdc91, ENSMUSG00000072660, Zfp773, Selenow,
Ccdc9, Zc3h4, Arhgap35, Gm44589, Dact3, 9330104G04Rik, Polr1g, Irgc, Cic, Lipe, Dmac2, Coq8b, Pld3, 2310022A10Rik, Fbl, ENSMUSG00000109015, Dyrk1b, Map4k1, Eif3k, Spred3, Ffar2, Cd22, Akt1s1, Tbc1d17, Mir707,
Scaf1, Rpl13a, Ftl1, ENSMUSG00000110350, Odad1, Mphosph10, Mcee, Cib1, Gdpgp1, Blm, Tmem126a, Gm44907, Ddias, Prcp, Alg8, Emsy, Uvrag, Gm45185, Xrra1, Spcs2, Lipt2, Arap1, ENSMUSG00000110239, Art5, Ppfibp2,
Eif3f, Akip1, Ipo7, Wee1, Swap70, Vps35l, ENSMUSG00000108979, Eef2k, Rbbp6, ENSMUSG00000108452, Gm45847, Gm45846, Sephs2, Gm44729, Bcl7c, Mir762, Orai3, Oat, Lhpp, 9430038I01Rik, Rnh1, Irf7, Chid1, Ctsd, Mrgpre,
Gm45592, Cfap97d2, Coprs, Kat6a, Brf2, Ppp1r3b, Gm45469, Mfhas1, Pcm1, Wdr17, Slc18a1, Rex1bd, Lsm4, Mpv17l2, Ifi30, ENSMUSG00000110575, Bst2, Mir6769b, Calr3, 1700030K09Rik, Tom1, Gm45822, Nr3c2, Usp38, Pkn1,
Trmt1, Rtbdn, Dhps, Vps35, Orc6, Snx20, Gm15890, Nlrc5, ENSMUSG00000097194, Cfap20, Ap1g1, Mtss2, Wdr59, Cfdp1, Gabarapl2, Cmip, Plcg2, Hsbp1, Dnaaf1, Hsdl1, Clmb, Map1lc3b, Gm45833, Cyba, Trappc2l,
Galns, A530010L16Rik, Mc1r, Fsaf1, Gnpat, Map10, Gm26759, ENSMUSG00000110498, Tomm20, Gm45746, Zfp317, Shfl, Icam5, Fdx2, Gm49373, Herpud2, Gm29642, Msantd2, Zfp202, ENSMUSG00000111167, Abcg4, Dpagt1, Slc37a4, Gm26306, Mpzl2,
Scaper, Gm7435, Hmg20a, Peak1, Cox5a, Myo9a, Senp8, Rplp1, Rora, Rsl24d1, Myo5a, Elovl5, Slc17a5, Irak1bp1, ENSMUSG00000102882, U2surp, Gm28424, Dnajc13, Gm37563, Tlr9, Dusp7, Acy1, Tex264, ENSMUSG00000090207, Mapkapk3,
Gm20661, Gmppb, Impdh2, Nme6, ENSMUSG00000070282, Stt3b, Xylb, Eif1b, D830035M03Rik, Gm26797, Rbm3, Rbm3os, Usp9x, Ddx3x, Gm14636, Elk1, ENSMUSG00000080942, Cul4b, Sash3, Slc25a14, Enox2, Firre, Ints6l, Mtm1, Renbp,
Fam50a, ENSMUSG00000015290, Slc10a3, Ercc6l, Rlim, Atp7a, Chm, Armcx4, B230119M05Rik, Armcx6, Armcx3, Armcx2, Tceal9, Tceal1, Morf4l2, Tsc22d3, Gnl3l, Tsr2, Prdx4, Gm37277, ENSMUSG00000097797, Rrs1, Adhfe1, Sgk3, Tcf24,
ENSMUSG00000104025, Eya1, Ube2w, Gm38342, Jph1, Gdap1, Efhc1, Gm7094, ENSMUSG00000099343, Kcnq5, Col19a1, Rab23, Bag2, Zfp451, Dst, Imp4, Vma22, Ptpn18, ENSMUSG00000100280, Gm37127, Neurl3, Lman2l, Gm37909, Sema4c, Actr1b,
Gm38115, Vwa3b, ENSMUSG00000102231, Mrpl30, Mitd1, Gm16152, Npas2, Rpl31, Cnot11, Rnf149, ENSMUSG00000102985, Il1r2, Gm37347, Il1r1, Mrps9, ENSMUSG00000041878, Tgfbrap1, AI597479, Poglut2, Bivm, ENSMUSG00000084817, Gm28151, Tmeff2, Gls, Nab1,
Nemp2, Gm37242, Akap19, Osgepl1, Stk17b, Ccdc150, Coq10b, ENSMUSG00000103030, Hspd1, Hspe1, Satb2, ENSMUSG00000087022, Aox1, Aox4, ENSMUSG00000089822, Bzw1, Flacc1, Tmem237, ENSMUSG00000097573, Cdk15, Fam117b, Wdr12, Carf, Cd28, Fastkd2,
Mdh1b, Klf7, Fzd5, Kansl1l, Ikzf2, Gm28818, Mreg, ENSMUSG00000093956, Rpl37a, Arpc2, Gm29358, Gm37931, Ttll4, Cyp27a1, Zfand2b, ENSMUSG00000099204, Tuba4a, Dnajb2, Dnpep, Speg, Stk11ip, Slc4a3, Epha4, Gm28386, Farsb,
Scg2, Wdfy1, ENSMUSG00000104497, Gm37645, Dock10, Irs1, ENSMUSG00000113973, Gm47969, Pid1, ENSMUSG00000094834, 9930111H07Rik, Gm28100, B3gnt7, Gm28626, Nucleolin, ENSMUSG00000073627, Dis3l2, Efhd1os, Usp40, Gm15372, Hjurp, Gm38130, 1700067G17Rik, ENSMUSG00000088371, Gbx2,
Cops8, Mlph, Gm28199, Ube2f, Ilkap, Ndufa10, Cops9, Otos, Farp2, Ing5, D2hgdh, Pam, 1810006J02Rik, Gm28404, Gm8004, Gm37779, Phlpp1, Gm20753, Bcl2, Kdsr, Vps4b, Serpinb10, Tfcp2l1, Gm29454, Tmem37,
En1, Slc35f5, Gm37772, Dars1, ENSMUSG00000086706, Gm37084, Mapkapk2, Rassf5, Gm37954, ENSMUSG00000099959, Ctse, Slc45a3, Gm29103, Nuak2, Atp2b4, Gm37368, Optc, Klhl12, Gm37935, Mgat4e, Ptpn7, Nav1, Lad1, Camsap2, Ddx59,
9230116N13Rik, ENSMUSG00000104509, ENSMUSG00000097448, ENSMUSG00000102822, Gm37045, Aspm, B3galt2, Uchl5, Ro60, Gm29170, Rgs1, ENSMUSG00000077516, Ptgs2, Ptgs2os, Ptgs2os2, Ivns1abp, ENSMUSG00000100954, Rnf2, 1700025G04Rik, Gm28791, Npl, Rgsl1, Mr1, Soat1, Tor3a,
Cryzl2, ENSMUSG00000087093, Gm37529, Rc3h1, Gm22357, Gm50452, Snord80, Snord78, Gm22489, Gm23212, ENSMUSG00000105780, Gm37634, Prdx6, Gm37638, Gm5049, 2810442N19Rik, Mettl13, Kifap3, Sft2d2, Gm18407, ENSMUSG00000103242, ENSMUSG00000102363, Gm37856, Gm37469, Ildr2,
Fam78b, Gm16701, ENSMUSG00000102548, ENSMUSG00000088246, Aldh9a1, ENSMUSG00000095752, Uap1, Gm37748, Dusp12, Gm26620, Fcgr4, ENSMUSG00000099119, Mpz, Sdhc, B4galt3, Dedd, Arhgap30, Alyref2, ENSMUSG00000091993, ENSMUSG00000094668, Mir7683, Cd48, ENSMUSG00000103083, Pex19, Pea15a,
Slamf9, Tagln2, Cfap45, Slamf8, Dusp23, Ifi207, Mndal, Ifi203, Or10aa3, Or6n1, Rgs7, Exo1, ENSMUSG00000103367, Akt3, Zbtb18, Gm37306, Cox20, ENSMUSG00000086350, Drc8, Smyd3, Cdc42bpa, Gm38293, Gm37069, Gm37542, Mia3,
1700112H15Rik, Rpl21-ps1, Gm37800, Hlx, Lyplal1, Rrp15, ENSMUSG00000097784, Smyd2, Angel2, Gm38161, Atf3, Gm37168, Ppp2r5a, Lpgat1, Gm10516, Gm37055, Kcnh1, ENSMUSG00000094131, Syt14, Hsd11b1, Gm38118, 4930503O07Rik, Gm38036, A330023F24Rik, Gm16897,
Gm37334, Gm32250, Mir29c, Cr2, Ipcef1, Cnksr3, Lats1, Ppil4, Ginm1, Ust, ENSMUSG00000111165, Sash1, Gm48743, ENSMUSG00000101621, 4930598N05Rik, Adgb, Rab32, Fbxo30, ENSMUSG00000097007, Epm2a, Utrn, Plagl1, Ltv1, Phactr2, Adgrg6,
Heca, Hebp2, Arfgef3, Gm32926, Pde7b, Rps2-ps3, Aldh8a1, Sgk1, ENSMUSG00000097739, ENSMUSG00000097214, Mir7663, Med23, Mir6905, Arg1, ENSMUSG00000112758, Akap7, ENSMUSG00000111950, Echdc1, ENSMUSG00000110830, Cenpw, Hint3, Gm47693, Rsph4a, Calhm6, Tspyl1,
Tspyl4, Hdac2, ENSMUSG00000097742, Gm17779, Fam229b, Tube1, Slc60a2b, ENSMUSG00000097890, Slc60a2a, Slc16a10, Gtf3c6, ENSMUSG00000065870, Snord3a, Cdk19, ENSMUSG00000038491, ENSMUSG00000111108, Fig4, Ak9, Mical1, Smpd2, Ppil6, Cep57l1, Sesn1, ENSMUSG00000085666, Snx3,
Sec63, ENSMUSG00000111171, Bend3, Crybg1, Gm48061, Gm5950, Prep, Ascc3, Gm49339, Lilrb4b, Lilrb4a, ENSMUSG00000112766, ENSMUSG00000112843, Dcbld1, Rps19-ps10, Gja1, Fabp7, Smpdl3a, Ddit4, Cdh23, Unc5b, Sgpl1, Tbata, Eif4ebp2, Sar1a,
ENSMUSG00000112581, Fam241b, Kifbp, ENSMUSG00000105203, Ddx21, Gm47257, Ddx50, Slc25a16, Mypn, Herc4, ENSMUSG00000045391, Gm18777, Gm31763, Jmjd1c, ENSMUSG00000112619, Zfp365, Cabcoco1, Gm7594, Ccdc6, Gnaz, ENSMUSG00000084622, Snrpd3, Gucd1, Chchd10, Pcnt,
Lss, Pofut2, Gm10941, Slx9, Ube2g2, Lrrc3, Pfkl, ENSMUSG00000112662, Trappc10, Rrp1, ENSMUSG00000112623, ENSMUSG00000112224, Plpp2, Shc2, Gm47163, Madcam1, Tpgs1, Fstl3, Plppr3, Gpx4, Pwwp3a, Gamt, Apc2, Pcsk4, Reep6,
Adamtsl5, Gm15124, Gm15123, Atp8b3, Adat3, Scamp4, Csnk1g2, Btbd2, Sf3a2, Plekhj1, Oaz1, Sppl2b, Lsm7, Diras1, Gm16099, Dapk3, ENSMUSG00000053603, Zfr2, Matk, Pip5k1c, Hmg20b, Mfsd12, Tektip1, Mir6913, Smim44,
Tle5, BC025920, Gm10778, Gm4924, Txnrd1, Eid3, Chst11, ENSMUSG00000090200, ENSMUSG00000111487, Fhl4, Tmem263, Mterf2, ENSMUSG00000112326, Gm19989, ENSMUSG00000054027, Gm48195, Washc3, Dram1, Chpt1, Spic, Arl1, Gm4925, Gas2l3, Slc17a8, Scyl2,
1500026H17Rik, Ikbip, Apaf1, Slc25a3, Nedd1, Gm32468, Gm17745, Snrpf, 4933408J17Rik, Tmcc3, Cradd, 2310039L15Rik, Gm47718, ENSMUSG00000117008, ENSMUSG00000094523, Gm48521, ENSMUSG00000111981, Atp2b1, ENSMUSG00000096586, Slc6a15, Ccdc59, Mettl25, Pawr, Rpl6l, Nap1l1,
Gm30262, ENSMUSG00000112822, Rab3ip, ENSMUSG00000112627, Yeats4, Gm48772, Mdm2, Gm4065, Hmga2, Gm15961, Lemd3, Wif1, Gm48435, ENSMUSG00000111926, Gm35696, D930020B18Rik, Kics2, Sros1, Mir6412, Ppm1h, Mir8104, Gm36208, Slc16a7, Lrig3, Gm30539,
Mir546, Tsfm, Tspan31, A730063M14Rik, Dctn2, Ddit3, ENSMUSG00000092384, LOC139637967, Gm47200, Stac3, Coxfa4l2, ENSMUSG00000086499, Lrp1, Gm48815, Stat6, Nab2, ENSMUSG00000040195, Zbtb39, Gm23996, Naca, Rbms2, Timeless, Pan2, Coq10a, Mir6915,
Myl6, Ikzf4, Rab5b, Cdk2, Cd63, Rdh5, Gm31793, Eif4enif1, Drg1, Gm11945, ENSMUSG00000088519, Osbp2, 4921536K21Rik, Dusp18, Slc35e4, Pes1, Lif, Mtmr3, Thoc5, Nefh, Ap1b1, Ewsr1, Rhbdd3, Kremen1, Znrf3,
Ccdc117, Pold2, Gck, Ddx56, Ppia, ENSMUSG00000086839, Purb, Tns3, Hus1, Gm11998, Fignl1, Plek, Cnrip1, C1d, Gm12034, Sertad2, Aftph, Tmem17, Gm12052, B3gnt2, ENSMUSG00000092626, Cct4, ENSMUSG00000065889, Fancl, Vrk2,
Ppp4r3b, ENSMUSG00000086725, Rtn4, Gm12094, Sptbn1, Psme4, Stc2, Gm12107, Il9r, Snrnp25, Ranbp17, Dock2, Spdl1, Rars1, Mat2b, Nudcd2, Hmmr, C1qtnf2, Pwwp2a, Ttc1, ENSMUSG00000092889, ENSMUSG00000086686, Clint1, Lsm11, Thg1l,
Havcr2, Rack1, Gm25296, Irgm1, Ifi47, ENSMUSG00000082116, Flt4, Rnf130, Mgat4b, Ltc4s, Maml1, Zfp879, Clk4, Msantd5l, Nhp2, Trappc2b, Jade2, ENSMUSG00000108218, Skp1, Vdac1, 9530068E07Rik, Hspa4, Uqcrq, Septin8, Il4,
Gm12213, Mir7671, P4ha2, Csf2, Cdc42se2, Slc36a3os, Fat2, Atox1, Mir7652, Larp1, Faxdc2, Gm12247, Gemin5, Trim17, H2ac25, H2bc26, ENSMUSG00000106175, Trim11, 2310058D17Rik, Guk1, Mrpl55, 2610507I01Rik, 2310033P09Rik, ENSMUSG00000072898, Prss38,
Gm15755, Pld6, Cops3, Nt5m, Pemt, Rai1, Srebf1, Drg2, Alkbh5, Tmem11, Usp22, Gm45605, Mapk7, Grap, Specc1, Zswim7, Ttc19, Ubb, ENSMUSG00000087120, Snord49b, Snord49a, 2410006H16Rik, Zfp287, ENSMUSG00000086674, Zfp286,
Trim16, Fbxw10, Tvp23b, ENSMUSG00000085532, Elac2, Map2k4, Mir6923, Gas7, Gm12304, Ntn1, Rpl26, Rangrf, Vamp2, 9130213A22Rik, Cntrob, Trappc1, Senp3, Tnfsf13os, Nlgn2, Tmem256, Gps2, Eif5a, Ybx2, Gabarap, Dvl2,
Asgr2, Clec10a, Slc16a13, Bcl6b, Gm21988, Rnasek, Pelp1, Cxcl16, Zmynd15, Mink1, Gm12316, Gm12315, Gp1ba, Gm12319, Zfp3, Rabep1, C1qbp, Dhx33, ENSMUSG00000094154, Pimreg, Ctns, Shpk, Pafah1b1, Mettl16, Mir132,
Mir212, 1700016P03Rik, Mir3971, Pitpna, Vps53, Tlcd3a, Dbil5, Gemin4, Glod4, Mrm3, Timm22, ENSMUSG00000024205, Gosr1, ENSMUSG00000088913, Nsrp1, Mir423, ENSMUSG00000082550, Gm10392, Dhrs13, Dhrs13os, Rab34, Spag5, Aldoc, Slc46a1, Ift20,
Tnfaip1, Tmem97, Gm11196, Nos2, Lgals9, ENSMUSG00000085941, ENSMUSG00000070354, Evi2a, Crlf3, Adap2os, Cdk5r1, ENSMUSG00000081828, Cct6b, Zfp830, Lig3, Gm11423, Slfn5, Slfn10, Slfn3, ENSMUSG00000064856, Heatr9, Ccl3, Wfdc17, Dusp14, Tada2a,
Mrm1, Dhrs11, 4930502E09Rik, Myo19, Pigw, Ppm1d, Bcas3os2, Rnft1, Ypel2, Ska2, Prr11, Trim37, Gm11491, Rad51c, Tex14, ENSMUSG00000098943, ENSMUSG00000105025, ENSMUSG00000088184, ENSMUSG00000099291, ENSMUSG00000104856, ENSMUSG00000098641, ENSMUSG00000104896, ENSMUSG00000098925, ENSMUSG00000105115, Supt4a,
ENSMUSG00000084796, ENSMUSG00000108634, 2210409E12Rik, Dgkeos, Pctp, Tmem100, Mmd, Tom1l1, Nme2, Tob1, Ankrd40cl, Mycbpap, Gm11540, Lrrc59, Gm11541, Pdk2, Spop, Zfp652, Zfp652os, Phospho1, Abi3, Gngt2, ENSMUSG00000085578, 4833417C18Rik, Gm11534,
Gm37179, Hoxb7, Hoxb5, ENSMUSG00000075589, Gm11537, ENSMUSG00000081249, Nfe2l1, Cdk5rap3, D030028A08Rik, Pnpo, Sp2, Tbx21, Gm11572, Tbkbp1, Mrpl45, Socs7, ENSMUSG00000085586, ENSMUSG00000093004, Cisd3, Pcgf2, Cwc25, B230217C12Rik, Stard3, 1700003D09Rik, Zpbp2,
Ormdl3, Gsdma2, Gm22059, Nr1d1, Wipf2, Igfbp4, Smarce1, Hap1, Gm12348, Klhl10, Nt5c3b, Mir7116, Odad4, Kat2a, Rab5c, Stat3, Plekhh3, Ezh1, Ramp2, Becn1, Vat1, Rnd2, Arl4d, Mpp3, Lsm12,
Hrob, Map3k14, ENSMUSG00000078635, Arhgap27, Rprml, Nsf, Gm11659, ENSMUSG00000106014, Kansl1, Gm22000, ENSMUSG00000082706, Mettl2, Cyb561, Gm9910, Ace, Kcnh6, Limd2, Tcam1, Icam2, Ern1, Tex2, Polg2, Gm11707, Nol11, Mir6932,
Gm11656, Amz2, Arsg, Slc16a6, Wipi1, Prkar1a, Fam20a, Gm11697, Abca6, Kcnj2, ENSMUSG00000087259, Cdc42ep4, Rpl38, Cd300c2, Cd300ld3, Fads6, Trim80, Gm25364, Slc25a19, Grb2, Tsen54, Itgb4, Unk, Unc13d, Trim47,
Trim65, Srp68, Sphk1, Rhbdf2, St6galnac2, Jmjd6, Mettl23, ENSMUSG00000088529, Mir6516, Septin9, Tmc8, Syngr2, Gm20708, ENSMUSG00000088119, Cyth1, Cant1, Gm11747, Cbx8, Eif4a3, Chmp6, Aatk, Cep131, Bahcc1, Nploc4, Mrpl12,
Gcgr, ENSMUSG00000084983, Arhgdia, Alyref, Anapc11, Pycr1, Dcxr, Hmga1b, Dus1l, Fasn, Ccdc57, Slc16a3, Csnk1d, Foxk2, Fn3k, Rab10os, Kif3c, Dtnb, Dnmt3a, Dnmt3aos, Ncoa1, Itsn2, Gm3625, Wdcp, Mfsd2b,
Atad2b, Hs1bp3, 5033421B08Rik, Matn3, Rad51ap2, Ntsr2, Gm36495, Slc66a3, Odc1, Hpcal1, Ywhaq, Gm4419, Gm19196, Taf1b, Grhl1, Klf11, Gm48896, ENSMUSG00000113587, ENSMUSG00000113669, Gm47713, Rsad2, Rnaseh1, Eipr1, Pik3cg, Gm33308,
Nampt, Sypl1, 4933406C10Rik, Gm24922, Atxn7l1, Snx13, Bzw2, Ankmy2, Lrrc72, Agmo, Arl4a, Arl4aos, Dock4, Zfp277, Pnpla8, Gm47096, Scfd1, Hectd1, Heatr5a, Nubpl, Gm47552, Gm10465, Gm40884, Prorp, Ralgapa1

Transcription factor: Usf2 (upstream transcription factor 2)
